Echovirus E27 3D
Homo sapiens, Enrichr library Virus-Host PPI P-HIPSTer 2020

Set type: human proteins that interact, or are predicted to interact, with a virus or viral protein
Resource: http://phipster.org/

Genes (43):
- SUMO2 (small ubiquitin like modifier 2)
- MSN (moesin)
- POU2F1 (POU class 2 homeobox 1)
- CDK2 (cyclin dependent kinase 2)
- ATP1B1 (ATPase Na+/K+ transporting subunit beta 1)
- CUL1 (cullin 1)
- STAT3 (signal transducer and activator of transcription 3)
- YWHAZ (tyrosine 3-monooxygenase/tryptophan 5-monooxygenase activation protein zeta)
- TRIB3 (tribbles pseudokinase 3)
- UBC (ubiquitin C)
- RAD23B (RAD23 nucleotide excision repair protein B)
- CXADR (CXADR cell adhesion molecule)
- CYC1 (cytochrome c1)
- YWHAH (tyrosine 3-monooxygenase/tryptophan 5-monooxygenase activation protein eta)
- YWHAE (tyrosine 3-monooxygenase/tryptophan 5-monooxygenase activation protein epsilon)
- TAP2 (transporter 2, ATP binding cassette subfamily B member)
- EGFR (epidermal growth factor receptor)
- CD55 (CD55 molecule (Cromer blood group))
- HSPA4 (heat shock protein family A (Hsp70) member 4)
- ATM (ATM serine/threonine kinase)
- APP (amyloid beta precursor protein)
- ING2 (inhibitor of growth family member 2)
- CUL3 (cullin 3)
- YWHAQ (tyrosine 3-monooxygenase/tryptophan 5-monooxygenase activation protein theta)
- CD8A (CD8 subunit alpha)
- NPM1 (nucleophosmin 1)
- BRCA1 (BRCA1 DNA repair associated)
- ACTN1 (actinin alpha 1)
- PLS3 (plastin 3)
- ESR1 (estrogen receptor 1)
- HDAC1 (histone deacetylase 1)
- YWHAG (tyrosine 3-monooxygenase/tryptophan 5-monooxygenase activation protein gamma)
- ELAVL1 (ELAV like RNA binding protein 1)
- TP53 (tumor protein p53)
- BAG3 (BAG cochaperone 3)
- GRB2 (growth factor receptor bound protein 2)
- EZR (ezrin)
- YWHAB (tyrosine 3-monooxygenase/tryptophan 5-monooxygenase activation protein beta)
- SFN (stratifin)
- GSK3B (glycogen synthase kinase 3 beta)
- SKP1 (S-phase kinase associated protein 1)
- TERF2 (telomeric repeat binding factor 2)
- HBM (hemoglobin subunit mu)
